# proteasome binding

Organism: Bos taurus
Source: Gene Ontology annotations
Aspect: molecular function
Evidence codes: IBA biological aspect of ancestor; IDA direct assay; IEA electronic annotation; ISS sequence or structural similarity

Binding to a proteasome, a large multisubunit protein complex that catalyzes protein degradation.

Genes annotated directly (4):
- USP14 (ubiquitin specific peptidase 14): enables, IDA PMID:18162577; IBA
- UCHL5 (ubiquitin C-terminal hydrolase L5): enables, IDA PMID:18162577; IEA
- UBD (ubiquitin D): enables, IEA; IBA
- PSMF1 (proteasome inhibitor subunit 1): enables, IEA; ISS

Genes annotated directly: enables, IBA (4):
- A0A3Q1LND7
- PSMG1 (proteasome assembly chaperone 1)
- RAD23A (RAD23 homolog A, nucleotide excision repair protein)
- RAD23B (RAD23 homolog B, nucleotide excision repair protein)

Genes annotated directly: enables, IEA (7):
BAG6, LOC786987, PSME4, SACS, UBAC1, USP13, ZFAND1

Identifier: GO:0070628
Parent terms: is a protein-containing complex binding
